GOBP_LACTONE_METABOLIC_PROCESS
Homo sapiens, MSigDB 2026.2.Hs, GO biological process

lactone metabolic process

Exact source: GO:1901334

Members (10):
- CLSTN3 (calsyntenin 3)
- PON3 (paraoxonase 3)
- PON2 (paraoxonase 2)
- SLC2A1 (solute carrier family 2 member 1)
- GSTO2 (glutathione S-transferase omega 2)
- SLC2A3 (solute carrier family 2 member 3)
- GSTO1 (glutathione S-transferase omega 1)
- SLC23A2 (solute carrier family 23 member 2)
- SLC23A1 (solute carrier family 23 member 1)
- PON1 (paraoxonase 1)
